Organism: Homo sapiens
Source: Enrichr library PFOCR Pathways 2023
Set type: genes read from a pathway figure of a published paper
Resource: https://pfocr.wikipathways.org/

Genes (10):
GLI1, GLI2, HSF2, NOD2, NUMB, PTCH1, SHH, SMO, STK36, SUFU

Gene list: PMC3829153 F8
Study: PMC3829153
